Organism: Mus musculus
Source: MSigDB 2026.2.Mm, Mammalian Phenotype Ontology

Members (18):
- Arhgap1 (Rho GTPase activating protein 1)
- Bub1b (BUB1B, mitotic checkpoint serine/threonine kinase)
- Chd2 (chromodomain helicase DNA binding protein 2)
- Cisd2 (CDGSH iron sulfur domain 2)
- Clec3b (C-type lectin domain family 3, member b)
- Col5a2 (collagen, type V, alpha 2)
- Dnaaf5 (dynein, axonemal assembly factor 5)
- Fstl1 (follistatin-like 1)
- Hat1 (histone aminotransferase 1)
- Hip1 (huntingtin interacting protein 1)
- Lmna (lamin A)
- Lncpint (long non-protein coding RNA, Trp53 induced transcript)
- Mecom (MDS1 and EVI1 complex locus)
- Rbm38 (RNA binding motif protein 38)
- Sirt6 (sirtuin 6)
- Sqstm1 (sequestosome 1)
- Trp53 (transformation related protein 53)
- Tusc2 (tumor suppressor 2, mitochondrial calcium regulator)

Gene list: MP_LORDOKYPHOSIS
a combination of kyphosis and lordosis
Exact source: MP:0031253
